Organism: Bos taurus
Source: Gene Ontology annotations
Aspect: biological process
Evidence codes: IEA electronic annotation

Genes annotated directly (1):
- TNFSF18 (TNF superfamily member 18): involved in, IEA

GO term: T cell proliferation involved in immune response
The expansion of a T cell population by cell division as part of an immune response.
Identifier: GO:0002309
Parent terms: is a T cell activation involved in immune response; is a T cell proliferation
